sex differentiation disease
Homo sapiens, Harmonizome dataset DISEASES Text-mining Gene-Disease Association Evidence Scores

Set type: disease
Association: gene-disease associations from automated text-mining of biomedical literature
Measurement: association by text-mining

Genes (273):
AR, SHBG, SULT2A1, INS, SRY, GNRH1, HSD3B1, POMC, SRD5A2, AMH, HSD17B1P1, CYP21A2, HSD17B3, LHCGR, PRL, WT1, INSR, IGF1, IGFBP1, ZFY, LEP, HSD3B2, KLK3, CYP19A1, AMHR2,
NR5A1, FSHR, CYP11B1, ESR1, INSL3, SRD5A1, SOX9, SPAG11A, SPATA7, NR3C1, SPAG11B, DMXL2, H6PD, IGFBP3, CYP17A1, TRH, AASS, HSD17B6, INHA, NCOA2, CGNL1, NR3C2, PHF6, CRP, PGR,
STAR, DHH, TMOD3, NAMPT, PPARG, HSD17B13, HSD11B1, POR, SEM1, ZFX, REN, CAPN10, DENND1A, GGN, IRS1, NR0B1, AFP, RSPO1, APOD, WNT7A, SERPINA6, CYP11B2, ACE, ABI3, FST,
CLEC2A, DBT, CRH, SERPINE1, AGPAT2, THADA, AMELY, SORBS1, PIP, GHRH, DMRT2, HMGA2, DMRT1, UGT2B28, MAPK6, FBN3, GML, NMRK2, IL6, HSD17B1, BSCL2, FIGLA, BRCA2, TLN2, ZNF274,
RETN, ACP3, APOB, RBP4, ALG6, GDF9, ESR2, GPR83, RAD54B, GHRL, APPL1, KAT7, MAMLD1, CYP2B6, NOC2L, COG2, LMNA, GLDN, CSH2, APOA1, NR6A1, UCP2, YIPF2, ADRB3, AMELX,
GHR, PPP1R12A, MKI67, MC4R, CST1, STXBP3, CYP11A1, STK11, FGF9, HARS1, LY96, ALB, TBC1D4, NNT, NF1, FTO, ANLN, IGF2, KLF15, FOXL2, ECI1, CD34, PAPSS2, DECR1, F2,
TBX4, PEA15, FOXJ2, ALPG, ALPP, ALPL, ECEL1, HRH2, BBS9, PLG, CSN2, ATAD3C, DLST, RXFP2, HDC, PRM1, BEST1, ARAF, TSPY1, MEA1, CTRL, ATL1, SET, PIAS3, HOXA5,
TSPY10, TSPY3, PON3, GUSB, BMP15, FHL1, ELP1, TNFRSF4, POU5F1B, IGFBP5, NPHS1, TBX3, CRYGB, ACTN4, DHCR7, TMBIM6, ATRX, ADD2, PAX2, UBC, MPG, RPS27A, CUTA, GH1, HOXD10,
KLF10, RHCG, MIR197, UBB, MECOM, NR5A2, XG, TAC3, KRT14, AVP, MLLT1, NOTCH1, CAMK2B, SOX5, PDGFA, P4HTM, BSN, CALB2, HDAC8, ERBB2, MLANA, AKR1C3, DAND5, TACR3, IRS4,
GATA6, SDC3, ZKSCAN7, APOBEC3B, CSH1, TRPS1, SYNPO, FRY, SOX3, POLK, DCLRE1C, ADD1, GAB1, PROKR2, CD2AP, MIR183, CRLF1, FEN1, WNT10B, UGT2B11, SLC35E2B, CLEC3A, NHERF2, UGT2B10, CYTL1,
CYS1, CLEC2B, GREB1, CES1, UGT2B15, HIRA, TRO, LMNB2, CLEC10A, IGFBP2, GGT2P, AQP9, BRCA1, CAMK2G, MN1, PGC, EED, CST4, EXOSC4, INHBA, HNRNPK, POU5F1, PROP1
